# COLO-320-HSR

Organism: Homo sapiens
Source: Harmonizome dataset Sanger Dependency Map Cancer Cell Line Proteomics
Set type: cell line
Association: gene-cell line associations by differential expression of genes across cell lines
Measurement: protein expression by mass spectrometry

cell line derived from Colorectal Carcinoma Tumour (Cell Model Passports, SIDM00842)

Higher abundance (100):
ADISSP AK1 ANP32E APOE ARG2 ARGLU1 ATG3 ATP2A3 ATPAF1 BDH2 BLMH BOLA1 C11orf58 C9orf40 CASP2 CASP7 CDX2 CHORDC1 CIAPIN1 CLUH CSTF2 CTBP2 DCUN1D5 DIS3 DNAJC7
EFCAB14 ENSA EPB41L2 ESD ESRP1 F5 FKBP4 FKBP7 FRG1 GCA GOLPH3L GPC4 GPKOW HEATR3 HEATR5B HK2 HPRT1 HSD17B10 HSPA14 HSPH1 HUWE1 INPP5F IPO5 IPO7 IWS1
KCP LARP4B LGALSL LIMS1 MCL1 MPST NCAPD2 NMRK2 OGT PFKM PHF6 PLPP6 PODXL2 POLR1C PPAT PPID PQBP1 PRMT3 PRPF3 PRPF4 PRR12 PSAT1 PUS1 REXO4 RRM1
SCML2 SELENBP1 SERPIND1 SMC4 STK38L STRN STXBP1 SUGT1 TARS2 TBC1D4 TCEAL4 TECPR2 TMSB4Y TSLIG3A TTLL12 UBE2O UBXN7 UCK2 USP13 USP39 USP7 VILL VTN WDR77 YEATS4

Lower abundance (98):
- ACADVL (acyl-CoA dehydrogenase very long chain)
- AHDC1 (AT-hook DNA binding motif containing 1)
- AKR7A3 (aldo-keto reductase family 7 member A3)
- ALG2 (ALG2 alpha-1,3/1,6-mannosyltransferase)
- AP1S2 (adaptor related protein complex 1 subunit sigma 2)
- AUH (AU RNA binding methylglutaconyl-CoA hydratase)
- B4GALT5 (beta-1,4-galactosyltransferase 5)
- BCKDK (branched chain keto acid dehydrogenase kinase)
- BCR (BCR activator of RhoGEF and GTPase)
- BLOC1S6 (biogenesis of lysosomal organelles complex 1 subunit 6)
- CAMSAP3 (calmodulin regulated spectrin associated protein family member 3)
- CAPN7 (calpain 7)
- CDK5RAP3 (CDK5 regulatory subunit associated protein 3)
- CENPC (centromere protein C)
- CHIC2 (cysteine rich hydrophobic domain 2)
- CHMP4C (charged multivesicular body protein 4C)
- CHPF (chondroitin polymerizing factor)
- CNOT11 (CCR4-NOT transcription complex subunit 11)
- CSTF2T (cleavage stimulation factor subunit 2 tau variant)
- CYBRD1 (cytochrome b reductase 1)
- DAP (death associated protein)
- DARS2 (aspartyl-tRNA synthetase 2, mitochondrial)
- DNAJC10 (DnaJ heat shock protein family (Hsp40) member C10)
- DNMBP (dynamin binding protein)
- EPHX1 (epoxide hydrolase 1)
- ERCC3 (ERCC excision repair 3, TFIIH core complex helicase subunit)
- FAM184B (family with sequence similarity 184 member B)
- FKBP11 (FKBP prolyl isomerase 11)
- FNDC3A (fibronectin type III domain containing 3A)
- GALE (UDP-galactose-4-epimerase)
- GALNT5 (polypeptide N-acetylgalactosaminyltransferase 5)
- GHITM (growth hormone inducible transmembrane protein)
- GLMN (glomulin)
- GNB4 (G protein subunit beta 4)
- GNE (glucosamine (UDP-N-acetyl)-2-epimerase/N-acetylmannosamine kinase)
- HNRNPUL2 (heterogeneous nuclear ribonucleoprotein U like 2)
- HSPG2 (heparan sulfate proteoglycan 2)
- IBA57 (iron-sulfur cluster assembly factor IBA57)
- IDUA (alpha-L-iduronidase)
- INTS4 (integrator complex subunit 4)
- KDSR (3-ketodihydrosphingosine reductase)
- KRT9 (keratin 9)
- LGALS1 (galectin 1)
- LMNA (lamin A/C)
- LMO4 (LIM domain only 4)
- LRRC37A5P (leucine rich repeat containing 37 member A5, pseudogene)
- LRRC8D (leucine rich repeat containing 8 VRAC subunit D)
- MAL2 (mal, T cell differentiation protein 2)
- MET (MET proto-oncogene, receptor tyrosine kinase)
- MRPL42 (mitochondrial ribosomal protein L42)
- MRPL52 (mitochondrial ribosomal protein L52)
- MZB1 (marginal zone B and B1 cell specific protein)
- NEBL (nebulette)
- NFIX (nuclear factor I X)
- NT5DC3 (5'-nucleotidase domain containing 3)
- PALD1 (phosphatase domain containing paladin 1)
- PDIA5 (protein disulfide isomerase family A member 5)
- PDZD8 (PDZ domain containing 8)
- PHF23 (PHD finger protein 23)
- PLEKHG4B (pleckstrin homology and RhoGEF domain containing G4B)
- PPOX (protoporphyrinogen oxidase)
- PPP1R13L (protein phosphatase 1 regulatory subunit 13 like)
- PSMB9 (proteasome 20S subunit beta 9)
- RABGEF1 (RAB guanine nucleotide exchange factor 1)
- RPAP2 (RNA polymerase II associated protein 2)
- RRP7A (ribosomal RNA processing 7 homolog A)
- RTN4RL2 (reticulon 4 receptor like 2)
- SCAMP1 (secretory carrier membrane protein 1)
- SDC1 (syndecan 1)
- SFXN3 (sideroflexin 3)
- SGPL1 (sphingosine-1-phosphate lyase 1)
- SLC20A1 (solute carrier family 20 member 1)
- SLC38A10 (solute carrier family 38 member 10)
- SLC7A3 (solute carrier family 7 member 3)
- SNTB1 (syntrophin beta 1)
- SP3 (Sp3 transcription factor)
- SPAG7 (sperm associated antigen 7)
- SQSTM1 (sequestosome 1)
- SSX8P (SSX family member 8, pseudogene)
- STIM2 (stromal interaction molecule 2)
- STX3 (syntaxin 3)
- SUN2 (Sad1 and UNC84 domain containing 2)
- TIMM22 (translocase of inner mitochondrial membrane 22)
- TKTL2 (transketolase like 2)
- TMED2 (transmembrane p24 trafficking protein 2)
- TMEM126A (transmembrane protein 126A)
- TOR1AIP1 (torsin 1A interacting protein 1)
- TRIP4 (thyroid hormone receptor interactor 4)
- TRO (trophinin)
- TRPM4 (transient receptor potential cation channel subfamily M member 4)
- TRUB2 (TruB pseudouridine synthase family member 2)
- UFL1 (UFM1 specific ligase 1)
- WASF2 (WASP family member 2)
- WDPCP (WD repeat containing planar cell polarity effector)
- YTHDC2 (YTH N6-methyladenosine RNA binding protein C2)
- ZC3HAV1 (zinc finger CCCH-type containing, antiviral 1)
- ZNF8 (zinc finger protein 8)
- ZSWIM8 (zinc finger SWIM-type containing 8)

Link: https://cellmodelpassports.sanger.ac.uk/passports/SIDM00842
